Organism: Homo sapiens
Source: Gene Ontology annotations
Aspect: biological process
Evidence codes: IDA direct assay

Genes annotated directly (2):
- GATA2 (GATA binding protein 2): involved in, IDA PMID:12045236
- GATA1 (GATA binding protein 1): involved in, IDA PMID:12045236

GO term: eosinophil fate commitment
The process in which the developmental fate of a cell becomes restricted such that it will develop into a eosinophil cell. A eosinophil is any of the immature or mature forms of a granular leukocyte with a nucleus that usually has two lobes connected by one or more slender threads of chromatin, and cytoplasm containing coarse, round granules that are uniform in size and which can be stained by the dye eosin.
Identifier: GO:0035854
Synonyms: eosinophil cell fate commitment
Parent terms: is a cell fate commitment; part of eosinophil differentiation
